# ventrolateral nucleus

Organism: Danio rerio
Source: Alliance of Genome Resources curated wild-type expression
Aspect: zebrafish anatomy

Midbrain nucleus which is part of the torus semicircularis and is the target of ascending octavolateralis systems related to mechanoreception. From Neuroanatomy of the Zebrafish Brain.

Genes expressed here (11):
- septin8a (septin 8a): (Adult, RNA in situ) PMID:28414113
- cadm2b (cell adhesion molecule 2b): (Adult, RNA in situ) PMID:18095341
- cadm1a (cell adhesion molecule 1a): (Adult, RNA in situ) PMID:18095341
- cdh6 (cadherin 6): (Adult, RNA in situ) PMID:25612302
- cadm1b (cell adhesion molecule 1b): (Adult, RNA in situ) PMID:18095341
- cadm2a (cell adhesion molecule 2a): (Adult, RNA in situ) PMID:18095341
- pcdh17 (protocadherin 17): (Adult, RNA in situ) PMID:25612302
- septin5a (septin 5a): (Adult, RNA in situ) PMID:28261064
- pcdh19 (protocadherin 19): (Adult, RNA in situ) PMID:25612302
- septin8b (septin 8b): (Adult, RNA in situ) PMID:28414113
- cadm3 (cell adhesion molecule 3): (Adult, RNA in situ) PMID:18095341

Identifier: ZFA:0000609
Parent terms: is a midbrain nucleus; part of torus semicircularis
